Organism: Homo sapiens
Source: miEAA, GO Annotations indirect mature

microRNAs (5):
hsa-miR-32-5p hsa-miR-484 hsa-miR-615-3p hsa-miR-92a-3p hsa-miR-92b-3p

microRNA set: L-leucine transaminase activity (GO:0052654)
